Organism: Escherichia coli K-12
Source: Gene Ontology annotations
Aspect: molecular function
Evidence codes: IBA biological aspect of ancestor; IEA electronic annotation

Genes annotated directly (1):
- queE (putative 7-carboxy-7-deazaguanine synthase QueE): enables, IBA; IEA

Further genes annotated to more specific terms (16):
- allA
- argH
- aspA (aspartate ammonia-lyase)
- chaC (glutathione-specific gamma-glutamylcyclotransferase)
- dapA (4-hydroxy-tetrahydrodipicolinate synthase)
- dsdA (D-serine ammonia-lyase)
- eutB (ethanolamine ammonia-lyase subunit alpha)
- eutC (ethanolamine ammonia-lyase subunit beta)
- ilvA (threonine deaminase)
- purB
- sdaA (L-serine deaminase I)
- sdaB (L-serine deaminase II)
- tdcB (catabolic threonine dehydratase)
- tdcG (L-serine deaminase III)
- ygeX (2,3-diaminopropionate ammonia-lyase)
- ytfP (gamma-glutamylamine cyclotransferase family protein YtfP)

GO term: carbon-nitrogen lyase activity
Catalysis of the release of ammonia or one of its derivatives, with the formation of a double bond or ring. Enzymes with this activity may catalyze the actual elimination of the ammonia, amine or amide, e.g. CH-CH(-NH-R) = C=CH- + NH2-R. Others, however, catalyze elimination of another component, e.g. water, which is followed by spontaneous reactions that lead to breakage of the C-N bond, e.g. L-serine ammonia-lyase (EC:4.3.1.17), so that the overall reaction is C(-OH)-CH(-NH2) = CH2-CO- + NH4+, i.e. an elimination with rearrangement. The sub-subclasses of EC:4.3 are the ammonia-lyases (EC:4.3.1), lyases acting on amides, amidines, etc. (EC:4.3.2), the amine-lyases (EC:4.3.3), and other carbon-nitrogen lyases (EC:4.3.99).
Identifier: GO:0016840
Parent terms: is a lyase activity
Child terms with annotated genes: ammonia-lyase activity (10); amidine-lyase activity (5); amine-lyase activity (1)
